Organism: Homo sapiens
Source: Harmonizome dataset GO Cellular Component Annotations
Set type: cellular component
Association: gene-cellular component associations from curated gene annotations
Measurement: association by literature curation

Genes (8):
- PSMA1 (proteasome 20S subunit alpha 1)
- PSMA7 (proteasome 20S subunit alpha 7)
- PSMA4 (proteasome 20S subunit alpha 4)
- PSMA3 (proteasome 20S subunit alpha 3)
- PSMA2 (proteasome 20S subunit alpha 2)
- PSMA5 (proteasome 20S subunit alpha 5)
- PSMA6 (proteasome 20S subunit alpha 6)
- PSMA8 (proteasome 20S subunit alpha 8)

Set: proteasome core complex, alpha-subunit complex
The proteasome core subcomplex that constitutes the two outer rings of the proteasome core complex. An example of this component is found in Mus musculus. (Gene Ontology, GO_0019773)
Link: http://amigo.geneontology.org/amigo/term/GO:0019773
